Organism: Homo sapiens
Source: miEAA, NPInter mature

microRNAs (22):
- hsa-miR-103a-2-5p
- hsa-miR-1183
- hsa-miR-125a-3p
- hsa-miR-1266-5p
- hsa-miR-128-3p
- hsa-miR-1294
- hsa-miR-1302
- hsa-miR-134-5p
- hsa-miR-138-2-3p
- hsa-miR-143-3p
- hsa-miR-15b-5p
- hsa-miR-16-1-3p
- hsa-miR-195-3p
- hsa-miR-3118
- hsa-miR-3137
- hsa-miR-33a-3p
- hsa-miR-424-5p
- hsa-miR-4770
- hsa-miR-497-3p
- hsa-miR-503-3p
- hsa-miR-6088
- hsa-miR-6884-5p

microRNA set: PPFIBP2
